Organism: Xenopus laevis
Source: Alliance of Genome Resources disease annotations
Evidence codes: IEA electronic annotation

Associated genes (2):
- il1b.L (interleukin 1 beta L homeolog): implicated via orthology, IEA based on IL1B (Hsa)
- il1b.S (interleukin 1 beta S homeolog): implicated via orthology, IEA based on IL1B (Hsa)

Further genes annotated to more specific terms (62):
gata1.L, jagn1.S, usb1.L, cxcr4.S, gfi1.S, cyp2c8.S, sec61a1.S, dpyd.L, srp54.L, srp68.L, vps45.S, g6pc3.L, clpb.L, gstt1.L, srp54.S, gata1.S, itpa.L, tp53.S, gfi1.L, wdr1.L, jagn1.L, sod2.L, csf3.L, mki67.L, csf3r.L,
pold1.L, sec61a1.L, mbl2.L, cyp2c8.2.L, ace.L, sod2.S, was.S, c5.L, slco1b3.S, tp53.L, tert.L, srp68.S, hyou1.S, was.L, mdm2.S, stat2.L, abcc2.L, tnf.L, cxcr4.L, csf3.S, wdr1.S, slco1b3.L, hax1.L, copz1.L, tnf.S,
mki67.S, cyp3a5.L, copz1.S, hyou1.L, mdm2.L, gstp1.L, ercc2.L, ercc1.L, cyp2c8.L, itpa.S, stat2.S, ap3b1.L

Disease: agranulocytosis
A leukopenia that is characterized by a severe lack of of granulocytes with a drop in granulocyte concentration below 200 cells/mm³ of blood.
Identifier: DOID:12987
Synonyms: agranulocytoses; granulocytopenia; granulocytopenic disorder; granulopenia
Parent terms: is a leukopenia
Child terms with annotated genes: immunodeficiency 59 (2); neutropenia (60)
